Organism: Homo sapiens
Source: Enrichr library Virus-Host PPI P-HIPSTer 2020
Set type: human proteins that interact, or are predicted to interact, with a virus or viral protein
Resource: http://phipster.org/

Genes (17):
RB1 SRC RBL2 YWHAH BRCA1 SFN PCNA YWHAE GRB2 YWHAG YWHAB STAT1 YWHAQ YWHAZ RBL1 STAT3 ARHGEF4

Gene set: Junin mammarenavirus glycoprotein G2 (gene: GPC)
